oral cavity carcinoma in situ
Rattus norvegicus, Rat Genome Database disease ontology annotations

An in situ carcinoma of the oral cavity that is located in the epithelium. It is the most common cause of leukoplakia and associated with the development of squamous cell carcinoma.

Identifier: DOID:0050610
Parent terms: is a head and neck carcinoma; is a mouth disease; is a oral cavity cancer; is a in situ carcinoma
Evidence codes: ISO sequence orthology

Genes annotated directly (1):
- Nuf2 (NUF2 component of NDC80 kinetochore complex): disease progression, ISO PMID:27499128
